Organism: Mus musculus
Source: Enrichr library Allen Brain Atlas
Set type: genes expressed above or below the brain average in a brain structure
Resource: http://www.brain-map.org/

Up-regulated or higher (301):
Adamts13, Adamts16, Adcy6, Adgrl3, Alcam, Aldh18a1, Aldh1l2, Aldh3b1, Amigo3, Ankmy2, Ankrd2, Ap2m1, Hap1, Arhgap1, Arhgef16, Armc7, Arsi, Bnc1, Atp2b4, Rad54l, Aurkb, Avp, B4galt2, Bambi, Bpifb3,
Btn2a2, C10ORF35, C1ORF228, C4ORF26, Camk2d, Casr, Cav3, Cbx5, Ccdc122, Ccdc42, Ccin, Ccl24, Ccnb1, Ccnb2, Ccrl2, Cd163, Cd200r1, Cd38, Cd8b1, Cdh16, Cdh2, Cdh4, Cdkn2c, Cdo1, Cep63,
Cetn2, Cinp, Cmtm7, Col25a1, Commd5, Cops8, Coq8b, Cpa3, Crip1, Ctss, Cuzd1, Cxcl13, Cyb5b, Ddx39b, DEFB116, Deup1, Dhcr7, Dicer1, Dner, Dpagt1, Dpm3, Dsg1a, E2f2, Ears2, Ecel1,
Eefsec, Egln2, Eif2b2, Eif4enif1, Emx1, Engase, Eps8l1, Epx, Erlin1, Esr1, Esyt3, Ets2, Exosc2, Exosc5, Eya2, F2rl1, F8, Fbxo10, Fbxo8, Fezf1, Fgr, Fhl1, Fign, Fli1, Foxj3,
Foxl1, Foxo1, Gabrb1, Gadd45b, Galr1, Gata3, Get4, Glra2, Glra3, Gnas, Gnaz, Gngt2, Gp1bb, Gpr85, Grik1, Ngb, Hand1, Hes5, Hinfp, Hoxb1, Hrh1, Hrh4, Iapp, Ift56, Il17a,
Il17d, Il1f10, Il25, Il2rg, Ilf2, Ilkap, Ino80, Kazn, Kcnj16, Kcnk13, Kdm4b, KIAA2022, Klhl10, Klhl36, Klhl5, Kprp, Krt27, Lamb3, Lck, Lcmt1, Lgals12, Lilra5, Lime1, Lmbr1l, Lrrc25,
Lypd1, Lypd5, Lyzl6, Magel2, Magt1, Map3k15, Marcksl1, Mboat7, Mc4r, Mcm4, Meaf6, Med28, Mef2a, Meltf, Mesd, Mest, Met, Mfng, Mical2, Mogat2, Mrgprx2, Mrm2, Mrpl27, Mtss2, Mybpc3,
Mybph, Myh11, Myh4, N4bp1, N4bp2, Necab2, Negr1, Nme3, Nme4, Noc2l, Npas4, Npy2r, Nr2e1, Nr2f1, Nup160, Nup43, Nyx, Oma1, Opn1sw, Otop3, Pak3, Parp4, Pcdh18, Pcdha4, Pde6a,
Penk, Pex5, Pglyrp3, Pias4, Pigm, Plagl1, Plekha1, Pnck, Pnlip, Pnmt, Ppm1m, Prdx6, Prkg1, Prr12, Prr15l, Prss21, Psme1, Rab27a, Rab9b, Rcn1, Rcl1, Rnf183, Rnpc3, Ror2, Rpl21,
Rps19, Runx1t1, Scg2, Scn5a, Sdc4, Sdk1, Septin14, Sesn3, Sfxn1, Sgk2, Sgsm1, Six1, Slc13a5, Slc16a13, Slc18a1, Slc22a13, SLC22A24, Slc25a32, Slc25a43, Slc31a2, Slc34a2, Slc44a4, Slc52a2, Slc5a2, Slfnl1,
Slpi, Smarcd3, Smc5, Sox2, Spink1, Spint1, Stat5b, Tacr1, Taf5l, Tecta, Tekt3, Tfr2, Tifab, Tmem128, Tmem215, Tmem217, Tmem219, Tmem39b, Tmem82, Tmem9, Tnfrsf12a, Tomm6, Tox3, Tpmt, Trhr,
Trib2, Trim26, Trip4, Trmt6, Tsga10ip, Ube2t, Ucn3, Ucp2, Unc5d, Vash2, Vps16, Vrk2, Wdr6, Wnt5a, Xpnpep2, Xpo7, Zbtb34, Zbtb7c, Zfp507, Zgpat, ZNF483, ZNF502, ZNF606, Zng1, Zscan21,
Zswim1

Down-regulated or lower (300):
Aard, Abcb8, Abcb9, Abhd10, Acp6, Acss2, Ak4, Amn, Ankk1, Dao, Arid5a, Asb13, Asb5, Ascc1, Aspm, Atrx, Auh, B3gat3, Batf2, Bbs1, Bcar1, Bdp1, Bean1, Best1, Bin3,
Bltp3a, Brd7, Brsk2, Bysl, C10ORF71, C12ORF65, C14ORF166, C15ORF27, C17ORF74, C22ORF23, C2ORF42, C5ORF63, C9ORF131, Calr3, Carmil1, Ccdc138, Ccdc18, Ccdc28b, Ccdc61, Ccdc90b, Ccdc97, CCL3L3, Ccndbp1, Ccnl1, Cd207,
Cd3g, Cdan1, Cdc25b, Cdhr3, Cdk5rap2, Cdkl1, Cdr2l, Chchd1, Cish, Clec10a, Clec5a, Cog5, Col15a1, Cox4i2, Crkl, Crygb, Cstf1, Ctrc, Cxcl3, CYHR1, Dand5, Daxx, Dcdc5, Ddit3, Dguok,
Dhx35, Dkk4, Dnaaf10, Dnmt3a, Dytn, Egfl8, Ehmt1, Eif1b, Erc1, Etfb, Etfdh, Exoc4, Exosc4, Eya3, Fam53c, Fastkd2, Fbxl17, Fbxo27, Fcho2, Fes, Fgf18, Fn3k, Fnip2, Fsip2, Fth1,
Fut4, G6pdx, Gatad2a, Gbf1, Gemin7, Gga3, Ghr, Gimap4, Gpbp1l1, Gpr158, Gpr179, Grem1, Grm6, Hao2, Hdhd3, Hecw2, Hexim2, Il15ra, Inpp5j, Ints11, Ints12, Itfg2, Itgad, Itgb1bp1, Itprid1,
Jrkl, Kat5, Kat8, Kcnj8, Kcnmb1, Kcp, KIAA0391, KIAA1377, KIAA1751, Kif26a, Klhl34, Krt222, Lamtor2, Larp4, Lep, Lin52, Llgl1, Lmf1, Lpcat1, Lrrc8c, Lrrc8d, Lsg1, Ltc4s, Lypd4, Lypla1,
Map3k8, Marchf11, Mbd2, Med18, Mettl5, Mfsd12, Mkrn3, Mrpl34, Mrpl47, Msh5, Msh6, Mthfd1, Mul1, Mxd1, Myb, Naaladl1, Ndufa1, Ndufaf2, Ndufc1, Nhlh2, Nipal1, Nkd1, Myc, Nploc4, Nrbp1,
Nt5dc1, Ntrk3, Nudt19, Nup133, Nus1, Ociad1, Odam, Or2b11, Osgin2, Oxa1l, Pak1ip1, Pank2, Paqr8, Pdcd6, Pde8a, Pex13, Pfn1, Phb1, Phf7, Phlpp1, Pigo, Pkd1l2, Plaa, Pnliprp1, Pold4,
Pom121l2, Pptc7, Prkra, Prr18, Psma5, Psmb2, Psmd13, Psmd5, Psme3ip1, Qprt, Rabgap1, Ralb, Rd3, Recql5, Rfx6, Rfx7, Rhoj, Ripk2, Rnf103, Rnf222, Ros1, Rtn4ip1, Ruvbl2, S100a4, Sdcbp,
Sec24a, Sec24b, Sgo2a, Sgpl1, Sirt4, Slc16a1, Slc20a1, Slc25a37, Slc25a39, Slc2a8, Slc35f4, Slc39a14, Slc7a10, Smarcd2, Snn, Snrnp35, Sntb2, Sowahb, Spef1, Sprr1a, Srd5a3, Stard5, Stk38l, Stox1, Stx11,
Stx6, Suclg1, Suox, Susd3, Sytl2, Tbc1d10c, Tbcd, Tbx3, Tcp11l1, Tektl1, Tmem126b, Tmem150c, Tmem184c, Tmem74, TNFRSF10A, Tnfsf14, TRIM6-TRIM34, Tsga10, Tspan11, Tubgcp6, Tymp, Tyw3, Ube2u, Ube3c, Ugcg,
Upf2, Urod, Utp3, Veph1, Wdtc1, Wnt6, Xrra1, Zbed3, Zbtb4, Zbtb40, Zdhhc16, Zfp1, Zfp30, Zfp354b, Zfp407, Zfp628, Zfp652, Zfp687, Zkscan6, ZNF266, ZNF395, ZNF519, Zswim5, Zup1, Zw10

Gene list: Medial amygdalar nucleus, anterodorsal part
